Phenotype: Steroid-dependent nephrotic syndrome
Species: Homo sapiens
Database: Human Phenotype Ontology gene annotations
Description: A type of nephrotic syndrome in which two consecutive relapses (albumin urine dipstick at least 3+ or proteinuria greater than 40 mg/m2/d or urinary protein to creatinine ratio at least 2000 mg/g for 3 consecutive days) occur during corticosteroid therapy, or within 14 days of ceasing therapy.
Identifier: HP:0025650
Synonyms: SDNS
Parent terms: is a Nephrotic syndrome

Genes with this phenotype in their diseases (1):
- NEXMIF (neurite extension and migration factor): X-linked intellectual disability, Cantagrel type (OMIM:300912, 1/2)
